# Mental retardation short stature heart and skeletal anomalies

Organism: Homo sapiens
Source: Enrichr library Rare Diseases AutoRIF Gene Lists
Set type: genes associated with a disease
Resource: https://amp.pharm.mssm.edu/geneshot/

Genes (20):
PUF60, CHAT, PPP1CB, CDC42, RHO, PTPN11, LARP7, ARHGEF1, ZNF778, MEIS2, MSX2, FGFR4, SALL4, UBE3B, ANKRD11, KDM6A, FGFRL1, TBX5, SPG7, FGD1
